Ceroid lipofuscinosis neuronal 7
Homo sapiens, Enrichr library Rare Diseases AutoRIF Gene Lists

Set type: genes associated with a disease
Resource: https://amp.pharm.mssm.edu/geneshot/

Genes (97):
NR4A1 GALE CEL PGC APOE CTSZ CLCN3 CRB1 PDE6B DNAJC5 TOX IDUA TRIO NR2E3 SPG11 CD4 CLCN6 GUSB CBS ATG7 PPT1 GRID2 APCS PSD ZFYVE26
CLN5 CLN3 NODAL APC TUB PALM HP BTG2 SMN2 SLC22A12 FA2H MYC ABCA4 PRKN GTF2H1 ERG ABO VIM GALNS VIT FOS ATP13A2 CTSD VCAN CLC
NAGLU CCN1 MECP2 DNMT1 GEM CNTF CASP8 CTSF CLCN7 PRCC BAD ARC CLN8 EPM2A PPT2 GRN SCT SNAP23 DAP DENND2B PRPH CLN6 SOCS3 ARSB OSTM1
FAS UCP1 TPP1 HES5 BID SMN1 F2 KCTD7 SLC2A9 RD3 RPE PRPF6 MITF GPI MFSD8 IL1RN NUCLEOLIN TNF CASP3 C6 SPG7 RHO
